ZNF845 (zinc finger protein 845)
Homo sapiens, ChEA3, GTEx co-expression library

Content: the 300 genes whose expression follows the factor's most closely across GTEx samples

Co-expressed genes (300):
ZNF813 ZNF699 ZNF28 ZNF765 ZNF468 ZNF669 SLC30A6 TAF2 QTRT2 MOB1A MCMBP PSMD5 TMX1 AP3M1 ZNF701 UTP23 DBR1 ALG10B MIS18BP1 ZNF557 METTL18 AQR TRIM56 NOL8 MED1
ZNF670-ZNF695 ZNF225 SPTY2D1 DDX18 ZNF224 ELF1 MRE11 ALG11 RECQL CWC22 KLHL9 SLFN12 ZNF597 MGAT2 ALG10 ZNF45 ZNF816 HMGN4 CHAMP1 TGS1 DCLRE1C ZNF155 WASHC4 NSMAF BCDIN3D
VIRMA SERPINE3 ZNF180 ACTR3 KTI12 SMCR8 ZNF26 ZNF264 PRPF40A HEATR1 PGGT1B XRN2 REST BTN2A3P SRP72 HAUS1 ZNF852 HPS6 SIKE1 GTF2H2C ZNF619 SMG8 DUSP12 ZBTB24 UTP14A
TRPM7 UTP3 FCF1 MITD1 PDS5A UTP25 WDR36 CDC23 PALB2 UMPS HNRNPF ASB7 FPGT SLX4IP ZNF805 ZNF317 IFI16 EIF2S3 USP8 XRCC5 ZNF654 MTERF1 IQGAP1 COPB1 ZNF234
TAF1A ZNF799 STAG1 NFKB1 HPS3 SEC23IP NIP7 MED17 ASCC3 ZBTB6 ZNF888 ETAA1 ZNF850 GNAI3 EXO5 ZNF322 RBM7 ZNF14 ZC3HAV1L NUP37 PDCL THOC2 BORA ZSCAN20 TAF1B
PMM2 SPTLC1 ITPRIPL2 LSM8 SLC25A24 NPAT MASTL SP3 ERI3 ZNF430 NANP SCAF11 TMPPE SYNCRIP NIPA2 DIS3 NOL11 VPS26C CLP1 SAAL1 EIF3M PARP4 MTDH FBXO5 POGLUT1
ZNF625 ZNF830 TIRAP DUSP11 POLH PKN2 ZNF800 THG1L PBRM1 SLC30A5 BLOC1S5 PGBD4 PRIMPOL SMARCE1 ACAP2 NRAS CDC42 WRN M6PR DSE BNIP2 NCK1 FANCB ZCCHC7 NIPBL
BRIX1 DEK MBD2 MAPRE3 GDI2 POLR1F ZNF561 WASHC5 SRSF10 ZNF490 RBM27 EVI5L TENT2 ZNF284 DHX8 GTF3C3 NUP54 ABT1 ZNF665 RAD18 STAG2 RHBDD1 ZNF217 CDK4 FAM91A1
RAB35 MR1 NCOA3 SP100 DHX15 EIF3D SUZ12 TCEA2 TMA16 PDCD10 SNX2 BLOC1S4 COMMD2 LCMT2 TRNAU1AP PWP1 DNAJC13 UTP15 LRRC57 SOCS4 FAM111A-DT FAAP24 WDR76 POMK ABCE1
CEPT1 TNFAIP8 NUP160 ATAT1 TRIM4 QNG1 PIK3CA SLC7A6OS MTAP RIC1 SLC10A7 ACBD3 TDG RIOK2 ZSCAN25 YARS2 WASHC2C ATXN3 GABPB1 G3BP1 ATP11B ZNF428 TGFBRAP1 RIMOC1 DDX6
FSAF1 XPC ISY1 YIPF5 PRKDC SEC14L1P1 ZNF383 RPLP0 NDC1 ZNF616 GART C14orf119 ZNF221 GNB4 LINC00630 ACTR2 PUM3 ZNF623 TIGD6 RFT1 PAK2 YTHDF2 RARS1 SP1 MAP1LC3A
ARCN1 CDIP1 AIRIM FAM120A HAUS2 SCYL3 METTL4 POP1 KCTD18 TANK MANEA RAD50 ANAPC1 ZNF611 ZNF81 MDFIC NOB1 NUP205 MAP6 AP3B1 WDFY1 ZNF773 TOPBP1 ABHD13 TRIM34
